# LIN28A (lin-28 RNA binding posttranscriptional regulator A)

Organism: Homo sapiens
Source: ChEA3 tissue library, urinary
Content: genes co-expressed with the factor in samples of this tissue

Co-expressed genes (300):
L1TD1 CNMD TRIM71 USP44 CRIPTO C1orf94 GET1P1 SOX2 RP11-640N20.6 NLGN4X FGFBP3 DNMT3B CFAP95 ZFP42 OTX2 VRTN HES3 TERF1 CYP2A13 LRRN1 POLR3G RP11-486M3.3 AASS RP5-1155K23.4 FEZF1
SLC7A3 DPPA5 POU5F1 OPTC PTPRZ1 GUCA1A DAZL UCMA NANOGP8 RIT2 ZSCAN10 GARIN1B UGP2 ANOS1 DPPA4 RP11-277E18.2 GABRA5 CACNG7 FAM131B GABRB3 GPC4 LRAT CENPVL1 RP11-141O19.1 CUZD1
HLA-DPA3 APELA CCDC63 NR6A1 TUNAR RP11-359E7.3 RP11-547M24.1 PHC1 HAPLN4 SEPHS1 PMEL C13orf42 RP11-320A16.1 LHFPL1 SYT6 SYNDIG1L KRTAP13-4 OR52A1 IGSF1 HNRNPA1 NKAIN1 HTR1A RPL39L GPR176 BNIP3P9
AP1S2 GRID2 GPR139 RND2 ECEL1P2 CRABP1 NAP1L3 C19orf84 ZIC3 C5orf47 GYG2 CPNE9 HSP90AB1 NLN PROKR1 TMEM151B PRDM14 RP11-350D17.3 MTA3 GRPR CRYBA4 TMEM132B CTD-2561J22.3 SALL2 HCN4
PDYN LRRK1 MSANTD3-TMEFF1 STK26 CRYGEP PLA2G3 CCDC172 GH2 FOXH1 FOXA3 MEGF10 PABPC1L2B CAMKV CST11 PCYT1B PLAAT5 SLC2A3 GLT1D1 CHGA GPR19 CTD-2537I9.19 TAFA4 PKIB GPM6B RP11-478C6.5
VASH2 SINHCAF VAT1L CTPS2 VN1R46P CHRNA9 ATP1A2 IDO1 ECEL1P1 EIF4E1B OR52N2 UNC5D CCKBR M1AP GTF2E1 ADD2 RP11-114H24.2 CALN1 CYP26A1 GLS2 CYP2S1 AKAP14 SPATA31A6 RP11-240B13.2 ANO10
CDX4 TNFSF11 PSIP1 ZNF649 RPL7P20 CCNG1 INPP5F OR7E5P PPM1J NANOGP2 HSPE1-MOB4 HHLA1 NKX1-2 DPPA3 ETV3L RAD1P2 PTPN5 CD24 AZGP1P2 IGF2BP3 DPYSL3 HTR3A MOB4 SLC25A3P1 RIMS3
SLC27A6 RAB39B CATSPER4 TMEM121B CTD-2195M15.1 NAP1L2 GDPD2 RP11-78F17.3 GJA1 RAB3C EIF2AK4 CENPH FKBP1B SALL4 TEX13B RP11-359H3.1 ACTN3 SEPTIN3 RMI2 SLC16A1 RNASEH1P1 JPH4 TENT5B RBPMS2 KIF5A
TESMIN SNRPN ABHD12B KLHL7 RP11-554D14.2 PLP1 AGPAT5 SFRP1 CEBPZ PAICSP7 CCNB1IP1 PDZD4 NELL2 TMEM132D ZDHHC22 FZD7 FNDC7 GCNT2 MSH2 LRRC37A12P CDCA7L IGLON5 GLT6D1 NDUFAF7 PROKR2
SET BUB1B SCGB3A2 DPPA2 IGSF21 CRYGB MAGEB3 RLN3 SCG3 CA11 ZC4H2 CLDN6 LCN9 NFE2L3 LRIG1 TRAPPC13P1 LCK MAGEB1 GFY NUDT10 SYN3 PYDC1 PPP1CC B3GNT7 TDRP
RRAS2 TSGA10IP GFPT2 CNTNAP2 ABCB10P1 ZNF732 NME8 NUDCD1 PSAT1 ZNF589 PPIAP14 BCAT1 RP11-420K14.3 NPIPA2 CRYBB1 CTSV CTD-2207O23.12 SOX3 TAFA3 TNFRSF8 NPM1 PCDHA11 MSX2P1 PRB3 AC072052.7
FXYD7 GRIA4 PAPSS1 C2orf78 PHC1P1 DEPDC1B RP11-168P6.2 ZMAT4 ZFAND6 CCNJ FAM90A28P ADAMTS19 NUP54 MAGEB17 SELENOV LARP7 KB-1125A3.14 MEIOB EQTN AC084121.17 PAK1 HAUS1 FAM209B CNKSR2 OLFM2
